G protein-coupled receptor binding
Xenopus tropicalis, Gene Ontology annotations

Binding to a G protein-coupled receptor.

Identifier: GO:0001664
Synonyms: G protein coupled receptor binding; G-protein coupled receptor binding
Parent terms: is a signaling receptor binding
Child terms with annotated genes: frizzled binding (29); smoothened binding (3); thyrotropin-releasing hormone receptor binding (1); opioid receptor binding (5); adenosine receptor binding (3); adrenergic receptor binding (2); adrenomedullin receptor binding (1); angiotensin receptor binding (1); calcitonin receptor binding (1); cannabinoid receptor binding (1); glucagon receptor binding (2); G protein-coupled serotonin receptor binding (2); olfactory receptor binding (6); prostanoid receptor binding (1); taste receptor binding (1); G protein-coupled glutamate receptor binding (3); chemokine receptor binding (29); dopamine receptor binding (4); neuropeptide receptor binding (18)
Aspect: molecular function
Evidence codes: IBA biological aspect of ancestor; IEA electronic annotation

Genes annotated directly (1):
- gna13 (guanine nucleotide binding protein (G protein), alpha 13): enables, IEA

Genes annotated directly: enables, IEA; IBA (7):
- arhgef1 (Rho guanine nucleotide exchange factor 1)
- gna11 (guanine nucleotide binding protein (G protein), alpha 11 (Gq class))
- gna14 (guanine nucleotide binding protein (G protein), alpha 14)
- gna15 (guanine nucleotide binding protein (G protein), alpha 15 (Gq class))
- gnaq (guanine nucleotide binding protein (G protein), q polypeptide)
- npb (neuropeptide B)
- npw (neuropeptide W)

Genes annotated directly: enables, IBA (20):
- arhgef12 (Rho guanine nucleotide exchange factor 12)
- tafa5 (TAFA chemokine like family member 5)
- arr3 (arrestin 3, retinal (X-arrestin))
- insl5 (insulin like 5)
- grk3 (G protein-coupled receptor kinase 3)
- stk32a (serine/threonine kinase 32A)
- arhgef11 (Rho guanine nucleotide exchange factor 11)
- gnai3 (G protein subunit alpha i3)
- stk32b (serine/threonine kinase 32B)
- uts2b (urotensin 2B)
- rln3 (relaxin 3)
- gnal (G protein subunit alpha L)
- gnat1 (guanine nucleotide binding protein (G protein), alpha transducing activity polypeptide 1)
- gnaz (guanine nucleotide binding protein (G protein), alpha z polypeptide)
- sag (S-antigen visual arrestin)
- gnai2 (guanine nucleotide binding protein (G protein), alpha inhibiting activity polypeptide 2)
- stk32c (serine/threonine kinase 32C)
- arrb1 (arrestin beta 1)
- gnat2 (guanine nucleotide binding protein (G protein), alpha transducing activity polypeptide 2)
- rflb (relaxin family locus B)

Further genes annotated to more specific terms (109):
cnrip1 gcg apln dnajc14 wnt6 crh homer3 cxcl12 reep2 cdyl2 edn1 bbs1 rnf43 wnt5a wnt3al cxcl8a agrp ccl25 pnoc wnt8a wnt4 LOC100489852 homer2 ccl5 ccl20
cxcl13 wnt9b arrb2 nes wnt7a wnt2b cxcl8b.2 wnt5b wnt7c ndp wnt11 LOC493495 edn2 wnt11b LOC101733569 pmch gal dvl2 ccl20a calcb vps35 rpgrip1l crh.2 mrap2 reep1
wnt10b ptch1 wnt9a LOC100493779 cxcl10 adm wnt10a wnt8b p2ry1 LOC100490971 psmc5 znrf3 homer1 ccl28 wnt2 ccl20.2 ccl19 pdyn ccl27 LOC116406441 penk cxcl16 edn3 apela rtp3a.3
cxcl11 LOC100491460 rtp3d rtp3 gip aplp1 ccl4 ptch2 ucn3 wnt1 rtp3e wnt3 magi2 gnai1 cxcl9 cxcl14 qrfp LOC105946710 wnt16 xcl1 rspo3 npy wnt3a nmu bambi
hcrt cxcl8b rtp3b cxcl8a.2 wnt7b npffr2 cxcl2 gnao1 ccl14
